Gene set: UBP6
Species: Saccharomyces cerevisiae
Database: YeastEnrichr library PPI Hubs BioGRID 2018
Set type: interaction partners of the named gene

Genes (64):
RPT3, RSC58, RPT5, CAF40, KIN2, CAP1, RPT1, PRE1, UBP6, NFI1, SNF1, RPN5, RPN2, POL4, UBA52, RPN3, RPN8, RPN11, CRN1, CLB1, TRS85, GAT2, ULP1, RPN9, PRE5,
GCN2, RPN12, TOR1, ITC1, RPN13, NAB2, WSS1, SBP1, UBI4, RPC82, SEM1, SSA1, UBP2, RPT6, VHS1, CMK1, ERF2, REA1, HUL5, RPT2, RPT4, RPN1, UBC, LOC576779, YCK1,
RPN10, TOD6, YRA1, AIR2, PDS1, RPN7, TPK1, RPN6, ATG1, ESP1, ECM29, PHO85, SKY1, RVS167
